Organism: Homo sapiens
Source: TISSUES (Jensen lab), knowledge channel; confidence from 1 to 5
Aspect: BrendaTissueOBO

Genes annotated directly: confidence 4, UniProtKB-RC (5):
PDE4DIP, CAMK2D, PDE3A, MEF2D, HHATL

Term: myocardium
The middle and thickest layer of the heart wall, composed of cardiac muscle.
Identifier: BTO:0000901
Parent terms: is a cardiac muscle
